Organism: Homo sapiens
Source: ChEA3 tissue library, hematopoietic
Content: genes co-expressed with the factor in samples of this tissue

Co-expressed genes (300):
HMGN1P14, MTHFD2P1, UBTFL9, CELF5, EMX2, RPS3AP46, CHST5, GCM1, SLC25A48, ZNF66, PPM1N, AC091493.1, AC004386.4, CELF4, BCDIN3D, GPR85, SDC3, NOVA1, NIFKP4, PPIL6, TRIM72, LMO3, MIR9-1HG, ZNF414, RP5-875O13.6,
EFR3B, DPP6, GBP1P1, HES7, RP11-354K4.1, RP11-93O17.2, RP11-451G4.2, ANKS4B, ZNF483, PCDHB1, SFI1, ADRB1, FAM110D, TRIML2, CFAP157, SOWAHB, LGI1, CACNA1E, CTD-2521M24.4, PCNX2, TFAP2C, RP11-43P5.1, CACNA1A, UBTFL11, FGF8,
CDKL1, GJC1, CSKMT, ZNF688, ABC7-42418200C9.1, CCR4, CTC1, RPGRIP1, PTGIR, ENPP1, LRRC37A, DBX1, HINT3, CTD-2062F14.2, PGBD4, SCUBE1, AC083899.1, KLLN, GPR35, ALG14, NPM1P14, MOGAT3, PDGFA, AGTR2, RP5-928E24.4,
FUT2, GFY, SLC29A4, ADAMTS18, RP11-113I24.1, GRIA4, FOXP2, ZNF578, OR51G2, GPLD1, TMEM107, IGLV3-4, GGT6, PCMTD1P1, AC004870.5, RPL3P8, OPRK1, KNCN, ELK2AP, IGLCOR22-2, RAB12, RP11-677O4.4, MAPKAPK5P1, GABBR2, RP1-34L19.1,
CPEB1, ARHGAP44, ACTR3BP3, CNOT7P2, FGF18, HNRNPABP1, HES2, HTATSF1P1, AC002429.5, ZNF75A, CAMK2B, SNX18P14, TRIM63, CTB-60B18.22, OR4F16, OR4F29, MEIOSIN, PPIAL4G, RP11-702C7.2, MARVELD3, DPP9, KCNMB4, OPN1MW3, KLF14, FSD2,
RAC1P9, TLCD2, KCNK16, GAPDHP15, CHST6, SCAND3, EXOC7P1, PCSK6, TFAP4, CYP2G2P, NPFFR1, ASS1P5, RP11-307A17.2, RPL12P34, PGLYRP2, PDE4C, RP11-139G7.1, OR4K6P, CNKSR2, AC008914.1, SIX3, RP11-451H23.2, CPA4, RP4-799P18.5, RP1-296G17.3,
SSTR2, LLNLF-187D8.1, RP11-154D6.2, TSPAN10, YAP1P1, FAM177A1, CRB1, GDPGP1, INSYN1, SRCIN1, ARL6IP1P2, CHDH, RPS2P45, ZNF556, CA5A, TMC5, PAK3, RSRC1, LDAF1, MDGA2, RPL12P23, RND1, RGS7BP, ADAM29, CCDC24,
FKBP9P1, RP11-707M1.1, SPOCD1, AC008686.1, AC064850.4, TIMM50, EMP2, MS4A10, ASGR1, HOOK2, PIGR, RBM20, CIMIP5, EFCAB10, PDLIM2, CROCCP3, GSDMB, RP11-500M8.6, DUX4L45, RPS3AP5, SAMD12, TNIP3, RP11-628J14.1, SHROOM1, PRKN,
RPL7P1, SLC47A1, CTRC, WNT3, SAMD5, BMPR1A, DENND2A, TMEM213, SLC35G6, TRUB2, RP1-278E11.3, MYH7B, RPS3AP26, PPARG, RGS9, RHOXF2B, AC073150.6, RP1-217P22.2, SLC22A8, SHISA9, AFMID, XKR4, PATJ, SLC7A14, PLPP2,
HAMP, TIPE3, RNF215, IFNL4, SNRPGP2, SLC28A2, TYRO3, RSPH1, AC016712.1, LASP1NB, ANKS1B, TRPM4, RP11-529J17.5, FXYD6P3, RP11-17E15.1, RP11-627K11.5, IGHVII-62-1, AC005042.1, AC006499.9, AC007322.5, AC008622.1, AC008641.1, AC011380.1, AC012363.1, AC016734.1,
AC018902.1, AC022210.1, AC026449.1, AC055866.1, AC069499.1, AC073130.2, AC091304.1, AC098784.1, AC104581.1, AC105009.1, AC126407.1, AL049872.1, AL138751.1, AL158839.1, AL356135.1, AP001888.1, CR759815.1, CR847794.1, CT476828.15, CT476828.7, CT476828.8, CTD-2031P19.4, GU182354.5, GU182358.3, HCG19P,
IGHD1-1, IGHD1-14, IGHD1-20, IGHD1-26, IGHD1-7, IGHD1OR15-1A, IGHD1OR15-1B, IGHD2-21, IGHD4-11, IGHD4-17, IGHD4-23, IGHD4-4, IGHD4OR15-4A, IGHD4OR15-4B, IGHD5-12, IGHD5-18, IGHD5-24, IGHD5-5, IGHD5OR15-5A, IGHD5OR15-5B, IGHD6-13, IGHD6-19, IGHD6-25, IGHD6-6, IGHD7-27

Transcription factor: POU2F3 (POU class 2 homeobox 3)
